component 6 iModulon
Staphylococcus aureus USA300, iModulonDB, dataset staph_precise

Function: Redox Balance
Category: Energy Metabolism
Overlap with the known regulon: precision 89%, recall 24%
Method: independent component analysis of an RNA expression compendium

Member genes:
- USA300HOU_RS00955: hypothetical protein [Function unknown]
- pflB (USA300HOU_RS01150): formate acetyltransferase [Energy production and conversion]
- ldH (USA300HOU_RS01245): L-lactate dehydrogenase [Energy production and conversion]
- USA300HOU_RS01620: formate/nitrite transporter [Inorganic ion transport and metabolism]
- adhP (USA300HOU_RS03215): zinc-dependent alcohol dehydrogenase [Energy production and conversion]
- alD (USA300HOU_RS07360): alanine dehydrogenase [Amino acid transport and metabolism]
- lctP (USA300HOU_RS12805): L-lactate permease [Energy production and conversion]
- cbiX (USA300HOU_RS12980): cobalamin biosynthesis protein CbiX [Coenzyme transport and metabolism]
- USA300HOU_RS13450: hypothetical protein
